RBCK1 (RANBP2-type and C3HC4-type zinc finger containing 1)
Homo sapiens, ChEA3, GTEx co-expression library

Content: the 300 genes whose expression follows the factor's most closely across GTEx samples

Co-expressed genes (300):
RBM10 MZF1 CLK2 FCSK PARP10 DDX56 ABCC10 CDK10 MAMDC4 CHKB FAAP100 MUTYH SKIC2 NSUN5P1 LEMD2 RHOT2 ATG4B CXXC1 TRMT2A PNKP ZNF692 AFG3L1P IRF3 CDK5RAP3 PCED1A
CCS TUBGCP6 AP1G2 NAT9 EME2 ADCK5 CDK3 ZNF862 PRR14 SLC75A1 NADSYN1 CNOT3 RGL2 ACBD6 CAPN10 TMEM175 TTC31 AUP1 AP4B1 TAPBP TARBP2 MEN1 CCNL2 LRRC45 WDR73
TYK2 RAD9A IDUA RBM4 ZNF814 U2AF2 STX16 NEIL1 ANKZF1 PAXX TOP3B DFFB PSME2 FBXL6 GSDMD SYNE4 CLUHP3 DMAP1 ATP13A1 SNRNP70 DDX39B ZNF767P TAFAZZIN SH2B1 DPH7
PLXNB2 IRF9 NME3 SHFL CRYGS TSEN54 ZNF182 SELENOO GHDC MRNIP HEXD FAAP20 TELO2 PTPN18 LINC01089 RING1 TAPT1-AS1 TRIM27 TMEM259 AGAP6 PHKA2 KMT5C WDR6 RBM6 ZNF789
STAT2 SFI1 PBX2 RCE1 CCDC159 ACIN1 ZNF76 TNFRSF14 FAM174C PAN2 PABPC1L YJU2B ZNF276 PRPF3 ZBTB48 BTN3A3 MRPL53 WRAP73 RSRP1 ZFYVE27 APBB3 NDOR1 TMEM234 ZNF211 NPRL2
FAM193B LUC7L PCBP1-AS1 TRMT1 CTBP1 RAD51-AS1 OGFOD2 HEMK1 COQ8B FAM204A SUPT7L SAP25 COPS7B RBM23 SLC35E2B MTG1 GMPPA AAAS HDAC6 PHYKPL MIR4453HG SBDS AKAP17A ARAP1 CROCCP2
PYGO2 SAFB2 ZNF252P-AS1 ARRDC1 SRSF6 CCDC142 PRANCR HINFP ATAD3B NIT1 GTF3C5 CTC1 LDLRAP1 OGFR PILRB CUL7 UBA7 ASB16-AS1 RAVER1 CCDC61 AKAP8L OSGEP BRAT1 NCKAP1 C10orf95-AS1
GGA2 ABHD16A VPS28 TEPSIN ZNF140 SPOUT1 E4F1 SIGIRR BTN3A1 ZFAND2B TRIM52 PLXNA3 ABCD4 LENG8 POLR2H RBM14 LZTR1 QSOX2 FASTK VPS16 STX10 PIDD1 ACSF3 OFD1 AMT
SLC66A1 RFNG CAPN10-DT PPOX IRF7 MTG2 SLC35H1 ABCB8 LIME1 TMCO6 ABCA7 CLASRP CDRT4 TOR2A METTL25B POLM DXO PSMA3-AS1 POGZ NXF1 CCDC88B HAUS5 MATCAP1 ADAR ATF6B
NCLN PNN DNASE1 RAB24 FBXL17 ZGLP1 CCDC57 GPR108 CLDN9 NAA40 INTS6L GAK EDEM2 KLHL17 INTS3 STARD3 WDR59 TAOK1 E2F5 TIA1 ZSWIM8 FAM111A GALT RNASEH2C RBM39
KAT2A CAPN15 BTN3A2 PARP9 ZGPAT PAIP1 OPA1 MARCHF9 MAEA RB1CC1 COG7 RTEL1 BRMS1L ANKS3 FAM86B3P ZNF875 SMCO4 MIGA2 SLC38A10 THOC1 P2RX4 DPP8 HDAC10 UCKL1 PSD4
REC8 DHX58 PSPN SGSM3 TRABD GALNS RAB2A PTPN11 AHSA2P DDX17 CPSF7 MXD4 RER1 EMC4 TXNRD2 TMUB2 ARFGAP1 ZNF780B ITFG2 RBM4B ZNF133 DDX1 APBA3 KPTN ZNF335
